# ZNF319 (zinc finger protein 319)

Organism: Homo sapiens
Source: ChEA3 tissue library, breast
Content: genes co-expressed with the factor in samples of this tissue

Co-expressed genes (300):
RP11-14I2.2, MAPK7, TICAM1, PEX14, WASF2, PRMT2IP, CAPNS1, DGCR2, ZYX, FURIN, MGAT1, HYAL2, SUN2, SCAP, STIMATE, LRP10, CYB5R3, SLC12A4, ATG9A, USB1, KIAA2013, PLEKHM2, DAB2IP, SRF, SKI,
PTPN23, GNA15, EHD2, PDE4B, CIC, ZNF628, MICALL1, WDTC1, IPO13, MEF2D, PITPNM1, SLC16A13, VAT1, BET1L, SH3GL1, MAP4, RAB11FIP5, NLRX1, AGRN, NDST1, VSIR, SLC16A11, OR7D1P, ARHGAP23, RP4-612B18.3,
PKN1, ACTN4, TFE3, ZNF777, GPR153, LLGL1, SP2, MKNK2, MAP1S, CDC42EP1, TMEM184B, ABL1, BORCS8-MEF2B, CARD10, SNX33, ATP13A2, LTBP4, TINAGL1, SELENON, PPM1F, CTIF, CTB-50E14.5, NCK2, PXN, TMBIM1,
ARAP3, STIM1, TOLLIP, AL513122.2, GNA11, NACAD, ST6GALNAC4, RP11-61D1.2, CAVIN1, HECTD3, SCAF1, SIRPA, PSKH1, KRABD3, WDR81, MYH9, ZNF865, RAPGEF1, CHPF, USP19, HSPG2, ZBTB47, CLSTN1, SNTA1, LTBP2,
TNFRSF1A, NCLN, FBXL14, MED16, TRIM29, NCF1B, ATG2A, ECE1, BCR, C22orf23, AMOTL2, IL36G, ZC3H7B, ZDHHC1, NOTCH1, RETSAT, MYO1C, SYNPO, PCDHGB7, NXN, MCAM, IP6K1, HCFC1, MFN2, VARS1,
RAB43, TLN1, MYDGF, SMG6, PIP5K1C, BOK, GSK3A, EFNB1, MEGF8, FHL3, LRP5, CNPPD1, ITGB4, RPEP6, PC, DUSP7, ERF, PLEKHM1, REEP4, ADGRG1, SLC39A13, MINK1, NOTCH3, TMEM256-PLSCR3, BAG6,
WIZ, RIPK4, CAMTA2, SH3BP1, MED15P8, POLRMT, CTD-2554C21.1, KLHL21, RP4-592A1.2, MAPKBP1, NCOR2, TAB1, SREBF2, SERINC2, BCOR, SPRED2, CHST3, EFHD2, CX3CL1, ANKRD20A18P, XKR8, CLPTM1, ACTN1, TMEM214, PLAGL2,
TBC1D3JP, ACSS2, RPS6KA4, MPZL1, RP5-1118D24.2, PCBP4, RPL7AP72, OR7E160P, CDK16, ZNF114P1, MTND3P17, SLC9A1, HAPLN4, OR52B4, AP2A2, RP11-335E8.1, RPS2P39, RP13-93L13.1, RP11-481A20.8, CNN2P12, GNG5P3, RNPEPL1, WLS, ARL2BPP2, H2AB1,
GAS6, IGLJCOR18, MTND2P11, AHDC1, RP11-677M14.6, ARHGEF40, RARRES2P3, PPARD, RP11-432M8.3, KLF13, UQCRFS1P3, PADI2, MAP7D1, MED15P4, BCAR1, HLA-U, RP11-376N17.4, SOCS5P4, RP11-593F5.1, ZNF503, PHC2, SOX5P1, ZNF74, RP4-778K6.1, SSX9P,
RPTOR, IRF2BP1, CDR2L, RUSC2, TCN2, STING1, FSCN1, FZR1, TPRG1L, NCF1, TRGV6, BAP1, ITGA3, RPL7AP12, MTCO3P17, PGM1, MT3, PHYHIP, CTB-186H2.2, VAC14, ENG, AC017079.4, MED12, CTC-344H19.6, RP11-1137G4.5,
KLHL29, OR7E161P, TRAV24, NECTIN1, GOLGA6L3P, ANKS1A, RP11-795A2.2, PHRF1, MOGAT1, ZNF784, METTL24, KB-1572G7.5, RIN3, RPL23AP96, OR14J1, LRRC8A, UBE2Q2P6, GPR108, LRRC41, SEMA4B, SLC18A3, TRIM8, NFIC, LRRIQ4, RP11-323A7.1,
TNXB, PTPRF, DENND2B, IL4R, LAMB2, MTCO1P54, PRAG1, ZSWIM5P1, GRN, MBD1, PORCN, DCANP1, TGFBR2, GALNT18, CTB-14A14.2, NUCB1, SORBS3, CAPN1, OR4F6, SCN4B, ZDHHC5, PTDSS2, CPTP, FKBP8, LRP1
